Disease: Cerebellar lesion NOS
Species: Homo sapiens
Database: DisGeNET, all sources
UMLS: C0742035
Class: Disease or Syndrome

Score below 0.1, mostly text-mined (9):
- PRNP (prion protein (Kanno blood group))
- TSC2 (TSC complex subunit 2)
- ATF2 (activating transcription factor 2)
- FMR1 (fragile X messenger ribonucleoprotein 1)
- GDNF (glial cell derived neurotrophic factor)
- IGF1 (insulin like growth factor 1)
- TPO (thyroid peroxidase)
- TSC1 (TSC complex subunit 1)
- SLC17A7 (solute carrier family 17 member 7)
